Organism: Homo sapiens
Source: Alliance of Genome Resources disease annotations
Evidence codes: IAGP association of genotype and phenotype

Associated genes (1):
- NEUROG3 (neurogenin 3): implicated, IAGP

Disease: congenital malabsorptive diarrhea 4
A congenital diarrhea characterized by severe intestinal malabsorption and an absence of enteroendocrine cells that has material basis in mutation in the gene encoding neurogenin-3 (NEUROG3) on chromosome 10q21.3.
Identifier: DOID:0060779
Synonyms: congenital malabsorptive diarrhea 4 with diabetes mellitus and combined pituitary hormone deficiency; congenital malabsorptive diarrhea due to paucity of enteroendocrine cells; congenital malabsorptive diarrhea with diabetes mellitus and combined pituitary hormone deficiency; congenital malabsorptive diarrhoea 4; congenital malabsorptive diarrhoea due to paucity of enteroendocrine cells; DIAR4
Parent terms: is a secretory diarrhea; is a autosomal recessive disease; is a congenital diarrhea; is a Malabsorption Syndromes
